Organism: Homo sapiens
Source: Rat Genome Database disease ontology annotations
Evidence codes: ISO sequence orthology

Genes annotated directly (1):
- MIR21 (microRNA 21): treatment, ISO PMID:30203914

Disease: Atrial Remodeling
Long-term changes in the electrophysiological parameters and/or anatomical structures of the HEART ATRIA that result from prolonged changes in atrial rate, often associated with ATRIAL FIBRILLATION or long periods of intense EXERCISE.
Identifier: DOID:9002312
Synonyms: Atrial Cardiac Remodeling; Atrial Myocardial Remodeling; Atrium Remodeling; Electrical Remodeling
Parent terms: is a Pathologic Processes; is a Anatomical Pathological Conditions
